Organism: Homo sapiens
Source: Enrichr library Rare Diseases AutoRIF ARCHS4 Predictions
Set type: genes associated with a disease
Resource: https://amp.pharm.mssm.edu/geneshot/

Genes (200):
HSD17B6, FGG, ARG1, C2, NOTUM, CYP4A11, CFI, PLA2G12B, BPIFB2, SEC16B, PC, ORM2, KNG1, RGN, RP11-903H12.5, APOA2, SERPIND1, SEPHS2, TMEM37, SLC5A9, ADH1A, CYP4F12, CFB, VTN, A2M,
ORM1, GCKR, ABCC2, HNF4A, SLCO1B1, MBL2, NR1I2, C4BPA, APOA5, ALDH4A1, ADH6, C6, ACOX2, PIGZ, APOH, FGFR4, ABCG5, LDHD, C4A, PCK1, OTC, SLC39A7, APOC3, SERPINA7, SARDH,
UGT1A4, MTTP, FGL1, ITIH3, C5, F7, UGT2A3, CYP2C18, ASGR2, ATRN, SLC2A2, PLG, RBP4, F13B, PRODH2, VIL1, NOMO2, EHHADH, GLYCTK, LRP5, INHBC, PON1, SERPINA11, RRBP1, CYP8B1,
AGXT, RNF128, ASL, AFM, EPHX1, SURF4, TMPRSS6, FABP1, CERS2, MST1, HPX, ALB, SLC22A1, AKR1C4, DUSP9, ACSM5, F9, A1CF, C3, APOC2, TF, MLXIPL, RP11-407N17.3, SLC28A1, PIPOX,
F5, HPN, SAA4, SERPINC1, SERPINA3, AHSG, BHMT2, C4B_2, GJB1, UGT2B4, HPR, SERPINA5, AMBP, HRG, SERPINA1, SERPINF2, APOB, POR, FGA, SLC38A3, NR1H4, HLF, PROC, COL27A1, GPC3,
CYP2C9, AGFG2, G6PC1, UGT2B7, SLC27A2, ADH1C, ARSL, SERPINA4, ASGR1, ERBB3, BAAT, PCSK6, PCYT2, GLTPD2, ACSM2B, ITIH1, HYAL1, MST1P2, MAT1A, SLC39A14, ABCG8, CYP4F2, NR0B2, HAO1, FMO5,
ANGPTL3, ITIH4, HGFAC, CRYAA, FGB, ANG, APOC1, RAB17, AGT, C8B, TRIM15, C8A, GPT2, F11, TM4SF5, PCK2, NOMO1, C2orf72, KHK, ABCC6, CP, CPB2, APOC4-APOC2, EPS8L2, UGT2B10,
HGD, SEMA4G, ENTPD5, DPYS, HPD, APOM, ARHGEF16, MAN1A1, SMLR1, SLC22A7, SELENOP, PAH, CYP2C8, ABCB4, HP, CES1, F2, DHRS2, ACY1, SLC13A5, FTCD, SNTB1, F10, ITIH2, MTND4P20

Gene list: Hyperinsulinemic hypoglycemia familial 3
